Organism: Gallus gallus
Source: Gene Ontology annotations
Aspect: molecular function
Evidence codes: IEA electronic annotation

Genes annotated directly: enables, IEA (4):
- DROSHA (drosha ribonuclease III)
- ETV3 (ETS variant 3)
- POT1 (protection of telomeres 1)
- SMAD5 (SMAD family member 5)

GO term: DEAD/H-box RNA helicase binding
Binding to a DEAD/H-box RNA helicase.
Identifier: GO:0017151
Parent terms: is a enzyme binding
